# vm2

Organism: Caenorhabditis elegans
Source: Alliance of Genome Resources curated wild-type expression

Set two type of vulval muscle.

Genes expressed here (9):
- arg-1 (Delta-like protein): (Nematoda Life Stage, in situ reporter) PMID:24512688
- elt-1 (GATA-type domain-containing protein;Transcription factor elt-1): (Nematoda Life Stage, in situ reporter) PMID:16303852
- hlh-8 (Twist-related protein): (L3 larva Ce, in situ reporter) PMID:22901814
- kcnl-1 (Calmodulin-binding domain-containing protein): (Nematoda Life Stage, expression assay) PMID:33536214
- lin-12 (lin-12/Notch intracellular domain): (Nematoda Life Stage, in situ reporter) PMID:23539368
- madd-2 (E3 ubiquitin-protein ligase TRIM9): (Nematoda Life Stage, in situ reporter) PMID:23539368
- ser-4 (G-protein coupled receptors family 1 profile domain-containing protein): (L4.7 larva Ce, in situ reporter) PMID:29891728; (Nematoda Life Stage, in situ reporter) PMID:23023001; 3 more
- unc-103 (Cyclic nucleotide-binding domain-containing protein;Potassium voltage-gated channel unc-103): (Nematoda Life Stage, in situ reporter) PMID:23539368
- unc-40 (Netrin receptor unc-40): (Nematoda Life Stage, in situ reporter) PMID:23539368

Further genes annotated to more specific terms (3):
- fbxl-4 (F-box domain-containing protein)
- mls-1 (T-box transcription factor mls-1)
- unc-53 (Adapter protein unc-53;Calponin-homology (CH) domain-containing protein)

Identifier: WBbt:0006918
Parent terms: is a vulval muscle
Child terms with annotated genes: M.vrpaapap (3); M.vrpaaapa (3); M.vlpaapap (3); M.vlpaaapa (3)
